GO term: purine ribonucleoside salvage
Species: Xenopus laevis
Database: Gene Ontology annotations
Description: Any process which produces a purine nucleoside from derivatives of it, without de novo synthesis.
Identifier: GO:0006166
Parent terms: is a purine-containing compound salvage; is a nucleoside salvage; is a purine ribonucleoside biosynthetic process
Child terms with annotated genes: adenosine salvage (1)
Aspect: biological process
Evidence codes: IEA electronic annotation

Genes annotated directly: acts upstream of or within, IEA (4):
adk.S, hprt1.L, hprt1.S, prtfdc1.L
